Organism: Homo sapiens
Source: Harmonizome dataset GO Biological Process Annotations 2015
Set type: biological process

Genes (17):
SOD1 BMP7 CRP AGT AATF CD36 NFE2L2 ACP5 TGFB1 FBLN5 GSTP1 F2RL1 PRKCD SYK PARK7 EGFR SZT2

Gene set: regulation of superoxide metabolic process
Any process that modulates the rate, frequency, or extent of superoxide metabolism, the chemical reactions and pathways involving superoxide, the superoxide anion O2- (superoxide free radical), or any compound containing this species. (Gene Ontology, GO_0090322)
Link: http://amigo.geneontology.org/amigo/term/GO:0090322
